# myofibrillar myopathy 13 with rimmed vacuoles

Organism: Rattus norvegicus
Source: Rat Genome Database disease ontology annotations
Evidence codes: ISO sequence orthology

A myofibrillar myopathy that is characterized by progressive muscle weakness and atrophy usually beginning in adulthood, although rare patients may have earlier onset, even in childhood and that has material basis in heterozygous mutation in the HSPB8 gene on chromosome 12q24.

Genes annotated directly (1):
- Hspb8 (heat shock protein family B (small) member 8): ISO from OMIM; ISO from ClinVar PMID:25741868

Identifier: DOID:0051045
Synonyms: MFM13; myofibrillar myopathy 13; rimmed vacuolar myopathy
Parent terms: is a autosomal dominant disease; is a myofibrillar myopathy
